# PMC7594423-12915 2020 895 MOESM10 ESM.xlsx-Table S4B-Table S4B - Comparison Of Differentially Expressed Genes TRIM25 Vs CIC CIC

Organism: Homo sapiens
Source: Enrichr library Rummagene transcription factors
Set type: gene sets mined from supplementary tables of open-access papers
Resource: https://rummagene.com/

Genes (156):
SRPRA, GALNT1, PRKACA, DAG1, NEDD1, NR1D2, PPIG, NARS1, GNL3, CNN2, PHC2, ACLY, CMPK1, RPS6KB1, ZNF655, NDRG1, GSN, TIA1, SMC6, GIPC1, AP2A1, NAA50, ADAR, OSBPL8, CPAP,
CCNH, HMGN5, HNRNPDL, PAFAH1B3, GNG10, NECAP2, GMFB, HSPB1, ACTB, GOLT1B, CCL2, FAM161A, IFITM3, PABIR2, CD164, PYHIN1, TXNRD1, ARL2, IFT74, BIRC2, VPS36, PPDPF, RC3H2, FSCN1, SREK1,
APH1A, CRABP2, CDC25B, PNPLA6, NAE1, SDCBP, ECHDC2, COL1A1, GALNT2, SCFD1, ATXN3, CCPG1, MNDA, DNAJB11, RAD17, ATP13A3, TUFT1, DYNC1LI2, DDX21, ASNSD1, COL5A1, COL1A2, IPO7, TPM4, PEG10,
NSRP1, PRSS23, OGT, NASP, TAX1BP3, LOXL3, NT5DC2, NCKAP1, CTNNBIP1, TBC1D15, NCSTN, TARS1, ECE1, FHL3, CCN2, LMNA, VPS26A, PTBP3, CAPN1, SPARC, GUK1, TTYH3, SERPINH1, DENND2A, HEG1,
DCBLD2, ZRANB2, GPX1, PLOD2, TPST2, ADGRG1, PTBP2, MSN, AGRN, LARP7, MCFD2, LIMA1, ATP13A2, ALDH1B1, MYBL1, GNAI2, CALM3, PXDN, SLC6A6, DNAJC4, CCDC14, SRSF5, ADAM9, WDFY1, PCSK9,
TUBA1A, CES2, MYL6, SS18, IFITM2, CCM2, RICTOR, ELOB, SSB, IL11, DOCK10, TFPI, H1-0, RB1CC1, FANCL, U2SURP, ACSL4, MFAP2, ARHGAP18, RIF1, KLHL4, BBIP1, PLIN3, CD151, SHISA4,
CEP152, BMF, PHF6, GNB2, RHOC, TNIK

Study: PMC7594423
